Gene set: optic tract
Species: Danio rerio
Database: FishEnrichr library Phenotype GeneRIF Predicted zscore
Set type: genes predicted for the term from their co-expression with genes already linked to it

Genes (101):
ajuba, akt2, amotl2a, arf1, boc, cdh2, cdkn1ca, cdon, cemip2, cers2b, col18a1a, col4a5, col4a6, cxcl12b, cyp26c1, cyp2aa9, dag1, dcaf7, dcbld2, dla, dlc, dld, e2f7, efnb2b, epha4a,
ephb4a, ephb4b, ewsr1a, fbn3, fezf2, fgf3, fgfr1a, fgfr2, flncb, foxc1a, fras1, frem1b, frem3, fzd7a, gatm, gbx2, gli1, gli2a, gli2b, gpc4, greb1, her8a, hmcn2, hoxb1a, hoxd4a,
igf2bp1, isl1a, isl2a, jam3b, krt8, lama1, lama5, lamb1a, lfng, lig3, mdka, meis1b, meis3, meox1, mmp15b, myf5, myh10, naca, net1, neurog1, nkx2.7, nog1, notch3, nr2e1, nr2f2,
nrarpa, paics, pard6gb, pcdh18b, pes1, pitx3, plod1a, ptch2, rax, sec31a, serpinh1b, six3b, slit3, smarca4a, smo, sulf1, tfap2a, tfap2c, vangl2, wls, wnt3a, wnt5b, yap1, ybx1, zbtb16a,
znf503
